GO term: signaling receptor complex adaptor activity
Species: Arabidopsis thaliana
Database: Gene Ontology annotations
Description: The binding activity of a molecule that provides a physical support for the assembly of a multiprotein receptor signaling complex.
Identifier: GO:0030159
Synonyms: receptor signaling complex adaptor activity; receptor signaling complex scaffold activity; receptor signaling complex scaffold protein activity; receptor signalling complex adaptor activity; receptor signalling complex scaffold activity
Parent terms: is a signaling adaptor activity
Aspect: molecular function
Evidence codes: IBA biological aspect of ancestor

Genes annotated directly (1):
- AGB1 (GTP binding protein beta 1): enables, IBA
